# ethanolamine-phosphate cytidylyltransferase activity

Organism: Saccharomyces cerevisiae S288C
Source: Gene Ontology annotations
Aspect: molecular function
Evidence codes: IBA biological aspect of ancestor; IDA direct assay; IEA electronic annotation; IMP mutant phenotype; RCA reviewed computational analysis

Catalysis of the reaction: CTP + ethanolamine phosphate = diphosphate + CDP-ethanolamine.

Genes annotated directly (1):
- ECT1 (ethanolamine-phosphate cytidylyltransferase): enables, IDA PMID:8982874; IMP PMID:8982874; IEA; IBA; 2 more

Identifier: GO:0004306
Synonyms: CTP:ethanolamine-phosphate cytidylyltransferase activity; phosphoethanolamine cytidylyltransferase activity
Parent terms: is a cytidylyltransferase activity
